Gene list: Autosomal recessive intermediate Charcot-Marie-Tooth disease type A ORPHA:217055
Species: Homo sapiens
Database: Enrichr library Orphanet Augmented 2021
Set type: genes associated with a disease
Resource: http://www.orphadata.org/

Genes (101):
ACTL6B, ADAM22, APLP1, ARL6, ATRNL1, BBS7, BRMS1L, BRSK2, BSN, CACNA1B, CAMK2N2, CAMKV, CCDC177, CDK5R2, CELF3, CLASP2, CLVS2, CSPG5, DNM1L, DPYSL5, ELAVL2, ELAVL4, ERC2, FAM161A, FAM169A,
FAM171B, FAM234B, FAXC, FSD1L, FSTL5, FZD3, GABRG2, GDAP1, GNG3, GRIA2, HOMER1, HS6ST3, INA, JPH3, KCNC1, KCNIP4, KCNQ2, KIF1A, KIF3A, KIF5A, KIF5C, KLHL23, MAPK8IP2, MATR3, MTCL3,
MTMR7, MYT1, NBEA, NCAN, NKAIN1, NOL4, NXPH1, OLFM3, PAK5, PCDHA1, PCDHA11, PCDHA8, PCLO, PEX5L, PHF21B, PLPPR5, PPM1E, PREPL, RIMS4, RIPPLY2, SCG3, SCN2A, SCRT1, SEPTIN3, SH3GL2,
SLC17A6, SLC8A2, SLITRK1, SMIM45, SNAP25, SNAP91, SNCB, ST8SIA3, STMN4, STXBP5L, SULT4A1, SYP, SYT1, SYT4, TAGLN3, TMEM151B, TMEM179, TRIM37, TRIM9, UNC13A, UNC79, VGF, WASF1, WDR17, ZCCHC12,
ZDHHC22
